# intracellular transport

Organism: Nakaseomyces glabratus CBS 138
Source: Gene Ontology annotations
Aspect: biological process
Evidence codes: IEA electronic annotation

The directed movement of substances within a cell.

Genes annotated directly: acts upstream of or within, IEA (4):
CAGL0C04301g, CAGL0G00902g, CAGL0K10076g, CAGL0M12617g

Further genes annotated to more specific terms (147):
PEX22, CAGL0G01430g, CAGL0I05098g, CAGL0E03872g, CAGL0D03388g, CAGL0G09911g, KAR3, CAGL0M00506g, CAGL0D01078g, CAGL0J11440g, PEX12, APS1, CAGL0M13255g, CAGL0F00319g, CAGL0K00539g, PEX4, CAGL0I00594g, CAGL0H05181g, CAGL0D02420g, CAGL0D00704g, CAGL0G04103g, CAGL0G03399g, PEX7, CAGL0B02497g, DID4,
CAGL0E06160g, CAGL0I08569g, CAGL0L02101g, SNF7, CAGL0K09592g, CAGL0I07271g, CAGL0K01067g, CAGL0K00869g, CAGL0C04719g, CAGL0K02761g, CAGL0L09020g, CAGL0D04246g, CAGL0F07689g, CAGL0L10472g, CAGL0J04488g, CAGL0H10428g, CAGL0G08063g, CAGL0I01782g, PEX5B, CAGL0L07062g, CAGL0E05896g, CAGL0H01265g, CAGL0I06072g, CAGL0M01496g, CAGL0D00924g,
CAGL0H09438g, PEX1, PEX3, PEX19, CAGL0K11088g, nup116, CAGL0L02211g, CAGL0D01914g, PEX2, CAGL0I06402g, CAGL0I03718g, CAGL0K03223g, CAGL0G04807g, CAGL0L10604g, CAGL0L04928g, PEX14, CAGL0C05203g, CAGL0F07051g, CAGL0H07777g, CAGL0M11104g, CAGL0K03729g, CAGL0J08998g, CAGL0H00242g, CAGL0E04972g, TUB2,
CAGL0H07821g, CAGL0I07029g, CAGL0G09174g, CAGL0K05225g, CAGL0M07898g, CAGL0K06501g, CAGL0J06534g, CAGL0H08932g, CAGL0G08932g, CAGL0B02189g, CAGL0G01144g, CAGL0E04422g, CAGL0J07854g, CAGL0I05720g, CAGL0L00561g, CAGL0F01111g, CAGL0H03069g, CAGL0C01353g, PEX15, CAGL0G03443g, CAGL0H10494g, CAGL0F04389g, CAGL0M05027g, CAGL0J04906g, CAGL0D03938g,
CAGL0M02189g, CAGL0D03674g, CAGL0J04994g, CAGL0G03355g, RSP5, CAGL0D05346g, CAGL0D01760g, CAGL0I02464g, CAGL0A03718g, PEX5, CAGL0I08063g, CAGL0E06226g, CAGL0L03179g, CAGL0F08393g, CAGL0B01551g, VPS24, CAGL0H01859g, CAGL0M09691g, PEX10, CAGL0M09251g, CAGL0L09130g, VPS27, CAGL0J06776g, CAGL0J04312g, SUS1,
CAGL0A00781g, PEP12, CAGL0I07095g, CAGL0L01155g, CAGL0A03117g, CAGL0H00847g, CAGL0F08305g, CAGL0I08833g, CAGL0A01848g, CAGL0A02629g, CAGL0L04356g, CAGL0L05852g, CAGL0M03531g, APL2, PEX6, CAGL0L12694g, CAGL0F04653g, CAGL0H07909g, CAGL0L02145g, CAGL0G04543g, PEX25, CAGL0A04191g

Identifier: GO:0046907
Parent terms: is a transport; is a cellular localization; is a establishment of localization in cell
Child terms with annotated genes: mitochondrial transport (2); intracellular protein transport (103); endoplasmic reticulum to Golgi vesicle-mediated transport (13); vacuolar transport (25); nuclear migration (5); endosomal transport (17); cytosolic transport (4); cytoskeleton-dependent intracellular transport (5); peroxisomal transport (15); cytosol to endoplasmic reticulum transport (1); nuclear transport (27)
